Phenotype: increased protein phosphorylation during meiosis I
Species: Schizosaccharomyces pombe
Database: PomBase single-locus phenotype annotations
Description: A cellular process phenotype in which the phosphorylation of one or more specific proteins occurs to a greater extent than normal during the first meiotic nuclear division.
Identifier: FYPO:0003565
Synonyms: increased protein phosphorylation during first meiotic nuclear division
Parent terms: is a increased protein phosphorylation; is a abnormal protein phosphorylation during meiotic cell cycle
Child terms with annotated genes: increased histone H2A phosphorylation at protein coding gene during meiosis I (1); increased histone H2A phosphorylation at telomere during meiosis I (1); increased histone H2A phosphorylation at silent mating-type cassette during meiosis I (1)

Genes whose perturbation gives this phenotype (2):
- mei4 (DNA-binding forkhead transcription factor, meiotic Mei4): mei4delta (deletion, Western blot assay) PMID:17804800
- spo5 (meiotic RNA-binding protein 1): spo5delta (deletion, Western blot assay) PMID:16896214

Further genes annotated to more specific terms (1):
- bub1 (protein kinase Bub1)
